Galloway-Mowat syndrome
Homo sapiens, Rat Genome Database disease ontology annotations

A syndrome that is characterized by developmental delay, progressive microcephaly, cerebral and cerebellar atrophy with extrapyramidal involvement, and optic atrophy.

Identifier: DOID:0080694
Synonyms: CAMOS; cerebellar ataxia with mental retardation, optic atrophy, and skin abnormalities; Galloway syndrome; GAMOS; microcephaly, hiatal hernia and nephrotic syndrome; microcephaly, hiatus hernia, and nephrotic syndrome
Parent terms: is a microcephaly; is a hiatus hernia; is a syndrome; is a nephrosis; is a primary cerebellar degeneration
Child terms with annotated genes: Galloway-Mowat syndrome 6 (1); Galloway-Mowat syndrome 7 (1); Galloway-Mowat syndrome 8 (1); Galloway-Mowat syndrome 9 (1); Galloway-Mowat syndrome 10 (1); Galloway-Mowat syndrome 2 (1); Galloway-Mowat syndrome 3 (1); Galloway-Mowat syndrome 4 (1); Galloway-Mowat syndrome 5 (1)
Evidence codes: EXP inferred from experiment; IAGP association of genotype and phenotype

Genes annotated directly (9):
- ENG (endoglin): IAGP from ClinVar PMID:12673790
- TP53RK (TP53 regulating kinase): EXP from CTD PMID:28805828
- NUP133 (nucleoporin 133): IAGP from ClinVar PMID:25741868
- OSGEP (O-sialoglycoprotein endopeptidase): EXP from CTD PMID:28805828
- ZNF592 (zinc finger protein 592): IAGP from ClinVar PMID:25741868; EXP from CTD PMID:20531441
- WDR73 (WD repeat domain 73): IAGP from ClinVar; IAGP from OMIM; IAGP from ClinVar PMID:25466283; 4 more
- TPRKB (TP53RK binding protein): EXP from CTD PMID:28805828
- GON7 (GON7 subunit of KEOPS complex): IAGP from ClinVar PMID:25741868
- LAGE3 (L antigen family member 3): EXP from CTD PMID:28805828

Further genes annotated to more specific terms (3):
NUP107 WDR4 YRDC
